negative regulation of protein K63-linked ubiquitination
Mus musculus, Gene Ontology annotations

Any process that stops, prevents or reduces the frequency, rate or extent of protein K63-linked ubiquitination.

Identifier: GO:1900045
Synonyms: down regulation of protein K63-linked polyubiquitination; down-regulation of protein K63-linked polyubiquitination; downregulation of protein K63-linked polyubiquitination; inhibition of protein K63-linked polyubiquitination; negative regulation of protein K63-linked polyubiquitination
Parent terms: is a regulation of protein K63-linked ubiquitination; is a negative regulation of protein polyubiquitination
Regulates: negatively regulates protein K63-linked ubiquitination
Aspect: biological process
Evidence codes: IDA direct assay; IEA electronic annotation; IMP mutant phenotype; ISO sequence orthology; ISS sequence or structural similarity

Genes annotated directly (4):
- Cep63 (centrosomal protein 63): involved in, ISS; ISO
- Gps2 (G protein pathway suppressor 2): involved in, IDA PMID:22424771; IDA PMID:24953653; IMP PMID:28039360; IDA PMID:29499132
- Parp10 (poly (ADP-ribose) polymerase family, member 10): involved in, IEA; ISO
- Plaa (phospholipase A2, activating protein): involved in, IMP PMID:28413018
